DNA replication factor C complex
Aspergillus nidulans FGSC A4, Gene Ontology annotations

A complex that loads the DNA polymerase processivity factor proliferating cell nuclear antigen (PCNA) onto DNA, thereby permitting processive DNA synthesis catalyzed by DNA polymerase. In eukaryotes the complex consists of five polypeptides.

Identifier: GO:0005663
Synonyms: activator 1 complex; RFC complex
Parent terms: is a protein-containing complex; part of replication fork
Aspect: cellular component
Evidence codes: IBA biological aspect of ancestor; IEA electronic annotation

Genes annotated directly (5):
- ANIA_02969 (replication factor C subunit 2): part of, IBA; IEA
- ANIA_06300 (replication factor C subunit 5): part of, IBA; IEA
- ANIA_06303 (replication factor C subunit 1): part of, IEA
- ANIA_06517 (replication factor C subunit 4): part of, IBA
- ANIA_08064 (replication factor C subunit 3): part of, IBA; IEA
